Organism: Homo sapiens
Source: Enrichr library ClinVar 2025
Set type: genes associated with a disease
Resource: https://www.ncbi.nlm.nih.gov/clinvar/

Genes (26):
KIF1B TNNC1 LNX1 TRIOBP AGL CPAP MANBA CORIN MYO6 EPS8L2 OTOGL ACAN FSCN2 OTOG WFS1 LYST MYH14 ARHGEF28 MYO7A TECTA FPGT-TNNI3K ANK2 FTO PCDH15 MYH3
MYO1E

Set: MENIERE DISEASE
